aminoaciduria
Mus musculus, Mouse Genome Informatics, Mammalian Phenotype annotations of single-gene genotypes

excretion of amino acids in the urine, especially in excessive amounts

Identifier: MP:0003311
Synonyms: hyperaminoaciduria
Parent terms: is a aciduria; is a abnormal urine amino acid level
Child terms with annotated genes: aspartylglucosaminuria (1); histidinuria (1); glutathionuria (1); cystinuria (6); argininuria (4); ornithinuria (2); lysinuria (3); prolinuria (1); taurinuria (1); hyperthreoninuria (2); hyperglycinuria (3); hyperglutaminuria (4); hydroxyprolinuria (3); cystathioninuria (1); increased urine gamma-aminobutyric acid level (1); methioninuria (3); alaninuria (1); phenylalaninuria (1)

Genes whose perturbation gives this phenotype (17):
- Akr1a1 (aldo-keto reductase family 1, member A1): Akr1a1<Gt(OST222400)Lex>/Akr1a1<Gt(OST222400)Lex> PMID:20410296
- Aprt (adenine phosphoribosyl transferase): Aprt<tm1Dwm>/Aprt<tm1Dwm> PMID:8864750
- bh (brain hernia): bh/bh
- Clcn5 (chloride channel, voltage-sensitive 5): Clcn5<tm1Gug>/Y PMID:11115837
- Cltrn (collectrin, amino acid transport regulator): Cltrn<tm1Thu>/Y PMID:16985211
- Dbt (dihydrolipoamide branched chain transacylase E2): Dbt<tm1Geh>/Dbt<tm1Geh> PMID:16579849
- Fah (fumarylacetoacetate hydrolase): Fah<tm1Mgo>/Fah<tm1Mgo> PMID:18598944; Fah<tm1Mgo>/Fah<tm1Mgo> PMID:7545495
- Hnf1a (HNF1 homeobox A): Hnf1a<tm1Mya>/Hnf1a<tm1Mya> PMID:8598044; Hnf1a<tm2Mya>/Hnf1a<tm2Mya> PMID:8598044
- Mocs1 (molybdenum cofactor synthesis 1): Mocs1<tm1Jre>/Mocs1<tm1Jre> PMID:12471057
- Slc16a10 (solute carrier family 16 (monocarboxylic acid transporters), member 10): Slc16a10<m1Ingm>/Slc16a10<m1Ingm> PMID:23045339
- Slc22a5 (solute carrier family 22 (organic cation transporter), member 5): Slc22a5<jvs>/Slc22a5<jvs> PMID:8155735
- Slc23a1 (solute carrier family 23 (nucleobase transporters), member 1): Slc23a1<tm1Mlev>/Slc23a1<tm1Mlev> PMID:20200446
- Slc3a1 (solute carrier family 3, member 1): Slc3a1<pbl>/Slc3a1<pbl> PMID:12923163; Slc3a1<m1Crl>/Slc3a1<m1Crl> PMID:25048459
- Slc6a19 (solute carrier family 6 (neurotransmitter transporter), member 19): Slc6a19<tm1Dgen>/Slc6a19<tm1Dgen> PMID:21636576
- Slc7a7 (solute carrier family 7 (cationic amino acid transporter, y+ system), member 7): Slc7a7<Gt(OST41878)Lex>/Slc7a7<Gt(OST41878)Lex> PMID:17376816; Slc7a7<em1Lbu>/Slc7a7<em1Lbu> PMID:32504080
- Slc7a9 (solute carrier family 7 (cationic amino acid transporter, y+ system), member 9): Slc7a9<tm1Nune>/Slc7a9<tm1Nune> PMID:12915471; Slc7a9<tm1Nune>/Slc7a9<+> PMID:12915471
- Whamm (WAS protein homolog associated with actin, golgi membranes and microtubules): Whamm<tm1b(KOMP)Wtsi>/Whamm<tm1b(KOMP)Wtsi> PMID:38598293

Further genes annotated to more specific terms (10):
Gldc, Prodh2, Mocs2, Ggt1, Slc6a18, Cth, sar, Hal, Aldh5a1, Aga
